Disease: Leber congenital amaurosis 1
Species: Drosophila melanogaster
Database: Alliance of Genome Resources disease annotations
Description: A Leber congenital amaurosis characterized by severe cone-rod dystrophy with photophobia, high hyperopia, and poor but stable vision with no visual improvement and that has material basis in mutation in the GUCY2D gene on chromosome 17p13.
Identifier: DOID:0110078
Synonyms: amaurosis congenita of Leber I; amaurosis congenita of Leber, type 1; CRB; LCA1; Leber congenital amaurosis, type 1
Parent terms: is a autosomal recessive disease; is a Leber congenital amaurosis
Evidence codes: IEA electronic annotation

Associated genes (1):
- CG34357 (uncharacterized protein): implicated via orthology, IEA based on GUCY2D (Hsa), Gucy2e (Mmu)
